microRNA set: nucleic acid phosphodiester bond hydrolysis
Species: Mus musculus
Database: miEAA, miRPathDB GO Biological process mature

microRNAs (4):
- mmu-miR-1a-3p
- mmu-miR-206-3p
- mmu-miR-222-3p
- mmu-miR-33-5p
